Joubert syndrome 38
Homo sapiens, Rat Genome Database disease ontology annotations

A Joubert syndrome that is characterized by hypotonia, global developmental delay, oculomotor apraxia, and breathing abnormalities, with a 'molar tooth sign' on brain MRI and that has material basis in compound heterozygous mutation in the KIAA0753 gene on chromosome 17p13.1.

Identifier: DOID:0061341
Synonyms: JBTS38
Parent terms: is a autosomal recessive disease; is a Joubert syndrome
Evidence codes: IAGP association of genotype and phenotype

Genes annotated directly (1):
- KIAA0753 (KIAA0753): IAGP from ClinVar; IAGP from OMIM; IAGP from ClinVar PMID:17576681; 2 more
